negative regulation of toll-like receptor 5 signaling pathway (GO:0034148)
Mus musculus, miEAA, GO Annotations indirect mature

microRNAs (4):
mmu-miR-136-5p mmu-miR-23a-3p mmu-miR-29b-3p mmu-miR-873a-5p
